GO term: RNA polymerase II core promoter sequence-specific DNA binding
Species: Macaca mulatta
Database: Gene Ontology annotations
Description: Binding to a DNA sequence that is part of the core promoter of a RNA polymerase II-transcribed gene.
Identifier: GO:0000979
Parent terms: is a RNA polymerase II transcription regulatory region sequence-specific DNA binding; is a core promoter sequence-specific DNA binding
Aspect: molecular function
Evidence codes: IBA biological aspect of ancestor; IEA electronic annotation

Genes annotated directly (3):
- GTF2A1 (general transcription factor IIA subunit 1): enables, IBA; IEA
- GTF2A1L (general transcription factor IIA subunit 1 like): enables, IBA
- GTF2B (general transcription factor IIB): enables, IBA; IEA

Genes annotated directly: enables, IEA (16):
AR, CEBPB, EZH2, FOS, GBX2, H2AZ1, PAX6, POU2F1, RELA, REST, RFX7, RUVBL2, STAT1, TAF1, TBP, TBPL1
